SNU-C5 (part 2 of 2)
Homo sapiens, Harmonizome dataset COSMIC Cell Line Gene Mutation Profiles

cell line derived from large_intestine (Cancer Cell Line Encyclopedia)

Set type: cell line
Association: gene-cell line associations by mutation of gene in cell line
Measurement: gene mutation by data aggregation

Genes, continued:
ANLN, SBF2, SERPINB8, RALGAPA1, TRIM32, DUSP13B, TRMT61B, SLC7A3, PCSK5, ATMIN, MICALL1, ATXN2L, APOL2, TCP1, PHYHIPL, MYMK, PPIP5K2, NXF1, FAM13B, ARRB2, SYT2, LPL, MIA3, STOX2, ATP2C2,
PTPDC1, FAM180B, U2AF1, RNF182, CTC1, KNDC1, KIF9, DCAF6, ACSS1, ASPNAT, SLC6A16, TSPAN13, POLR2G, AKR1C4, GNE, RAB5B, SLC4A5, RCOR1, ZNF574, TCHH, CFAP46, FBXL2, EML1, RNF181, ANKRD30A,
DRD3, MYLK2, PCLO, THG1L, ARHGAP35, PARP15, IQCB1, PSMC4, RAF1, SPTBN2, RCN1, PLOD2, TP53I13, GBF1, PHF3, CD247, PIGA, SLC2A8, NRXN1, TRIP12, DCDC2, CD320, SIN3B, CHTF18, ZNF467,
XKR4, CCDC91, ARHGEF33, TMEM184B, IRX1, TRPM3, LZTS3, TLR10, CR2, MAN2B1, PRSS48, CWC22, FMN1, ZSCAN1, OR10H5, RAD52, MTOR, VEPH1, SSTR5, MYSM1, PPP1R14B, RNF168, CHEK2, CDKN1A, NLRX1,
SLC30A2, CDC25C, SOX14, SCN11A, FBXW7, NAT10, GRIN1, MIS18BP1, NCOR2, ABL2, SLC37A2, LMX1A, UNC5C, RGL3, AEN, EFCAB5, MUC19, OGDH, PDE2A, CD1D, SPATA19, MYO19, PIGZ, VSIG8, BSN,
ZNF831, PRR23A, FBLN7, SLC30A5, GABRG3, MUC5B, NIPBL, OR4K1, ATP6V1F, TESK1, RARB, PDILT, CELSR1, PML, SLC35E2B, HOMEZ, OSBPL1A, NR2C2, IRAK1, PCDHA2, EPB41L1, IFT88, BUB1B, VRK1, GRAMD1C,
DTNBP1, KIAA1217, LYNX1, VASN, PRIM2, CNR1, MYT1, CYP2A7P1, AHNAK2, BANF1, GRIN2A, ARID5B, ATP10B, KRT74, MAPK13, MYO1F, TMEM209, RSAD1, STRA8, ENPP7, BICDL2, PARG, CP, MORN1, CCNG1,
ATG2A, H2AJ, DACT1, NCAM1, RNF213, SLCO4A1, PON1, CYTL1, SRRM4, SLC12A7, UFL1, GPATCH4, SDK1, IL12A, FSTL5, DOK1, ZNF852, NSMCE4A, SPATA31B1P, SIGLEC1, HGF, TBL3, APPL2, TARS1, ZNF84,
GSX2, LRRTM1, DNAJC6, FMNL1, TOPORS, KMT2C, NCOA2, UBN1, CHAF1A, RNF123, MTREX, LRGUK, MUC17, KIF22, XPOT, CLOCK, SAMSN1, COP1, CALHM2, MED12, OCRL, EP300, ADGRF1, FRMD1, MSL2,
POTEE, TM7SF2, BRCA2, SLC7A2, MYOC, CYLC1, ADAM15, SLC25A47, GFUS, CDH13, USP34, ANKRD50, ZNF484, MTHFR, SCN3A, ELF4, ZNF285, ZNF296, SYCP1, LMOD2, XPO6, ADAMTS6, TNR, APOBR, PKD1L3,
AP1B1, CTH, ESPNL, DEF6, SLITRK6, OTUB2, KLK8, ICA1L, DHX8, TMEM39A, CCDC152, CDC42SE1, ARB2A, FBH1, CCNYL3, GLB1, KMT2D, SYK, CGNL1, UMODL1, TNMD, FHOD3, TMEM255B, ISYNA1, DLG5,
HTR3A, THYN1, VCPIP1, PER1, LCAT, UBE4A, ZNF135, SCARF1, MTMR1, EIF4G3, ZSCAN31, ADRB2, NIPA1, INMT, AP2A1, ZC3H12C, RDH10, ADGRF5, PRKACG, ZSWIM6, IFITM10, TPBG, MCAT, ANKRD26, LPAR2,
MYH7, STX1B, SNAPC4, EPHB2, SLC6A9, ARID1A, DNAI1, DUSP3, MYL3, SENP7, EPHA6, SYNE2, ZNF774, ILDR1, SUPT6H, ALS2, SPEN, ZNF121, KLHL33, LMCD1, ZFP82, COPG2, TUBA3E, RCN2, MYBPC1,
TAAR1, DEFB118, OR52J3, BAZ1B, PCDHGA11, FZD1, ACVR1C, PRUNE2, MAZ, ACACB, ZC3H3, ARHGAP24, CHST4, CD79B, PTGFR, SDHD, ANK3, NECTIN1, ECT2, FOXD3, GOT2, CREB5, SLC38A11, CAST, KLHL6,
PCDH19, PCDH10, MYCL, PTPRM, LEKR1, COBL, GABRB2, PCDH8, FAM178B, MKLN1, TAF1A, S100A14, ANKRD27, CTNNA1, MRAS, TRA2A, PANK1, AARS2, WASF3, COG6, CCDC85A, FAM161B, ARHGAP30, AURKA, SPEF2,
HNRNPH2, ZNF256, ZNF729, XPO4, FAT3, BRPF3, CYP24A1, FGFR3, MEI1, SIGLEC12, PTPRZ1, CLSTN1, GNAT3, FCN2, CNTNAP1, FUBP3, RAB14, SRCAP, CRB2, PCDHAC2, SEC24C, SH3TC2, PPP6R3, CFC1, HSPA2,
TTBK1, PAXIP1, OR6P1, TRPS1, CRNN, APC, MAN2B2, LIFR, HIVEP1, SYNGAP1, ADGB, NOL6, ABCC10, DCBLD1, DIAPH3, WNK4, KRT9, ISM1, KCNV2, PAPOLA, LAMC1, CACNA2D3, RBM23, DNAH17, ADCY1,
GLG1, PHC1, PLXND1, RPL30, RELL2, GLYR1, ALDH3A1, PRPH, NFATC2, ADGRB2, NFE2L2, TENM1, TPR, CCDC13, ALG10, SCN8A, TRRAP, RAPGEFL1, MLXIPL, CSMD2, ZNF253, CMYA5, SYTL3, MYH3, PKN2,
MMP24, BCL2L11, USP18, ANKHD1, ZNRF3, LRRC71, FRMD4A, GPR50, ERGIC3, DNAH14, FSIP2, NPR2, SMC1B, KANK1, IDO2, RSPH6A, LGR6, AOC2, NTNG2, ALG1, FTCD, EIF2AK2, ZNF98, NOP14, NLRP3,
XYLT2, PLSCR1, CACNB1, PMFBP1, EP400P1, NR1I3, SLC27A4, CMIP, DNAJC7, PCOLCE2, GALNT9, SCFD1, SLC30A4, MRC2, ADCY6, COL3A1, PITPNM3, CDKL3, NPHP4, DZIP1L, TWIST1, PLCH2, KCNN1, CYBA, PPP2R3A,
LZTR1, NKTR, PTPRS, AXDND1, FNIP1, DMD, MAGEA1, ZW10, HCRTR1, SPRY2, CEP89, NLRC4, TRPM7, MIDN, CYP2S1, PSD3, EML4, CILK1, DNAJB14, CCSER1, SYNE1, JPT2, OR10H3, HECTD1, ATP9B,
TMEM18, FBXO32, TAF1D, NHLRC2, MAD1L1, CD244, FAAH, DPY19L1, PARP3, DIP2C, CLDN7, SLCO1B1, CHUK, PAFAH1B3, SH2B1, PIGV, EHBP1, IRF2BP1, GOLGA6A, GPR107, ADAM11, KCNK7, B3GNT3, PAQR4, HEATR6,
KIF13B, AP3B2, UNK, LBR, DNAJC16, TVP23A, TMF1, DPP3, ATP2A3, ZNF784, INO80D, NCOR1, FRYL, PBX2, LIN7C, FAM3C, SNCAIP, TACC2, CEACAM5, ARPC5L, ATP2A1, NAA25, PABPN1L, UNC5B, FUT3,
CLASP1, RINT1, FGD5, GMIP, NDUFS8, ZNF227, PKD1, H1-3, ABCG8, MCOLN1, TRIM68, RASEF, CNIH4, SERPINB6, TMEM141, CASP1, ASCC1, FAT1, FNBP1, FREM1, THUMPD2, TOPBP1, NSMAF, CFAP184, FOXN1,
ZNF835, KCNH8, OR51B5, CRACD, WNT16, KIAA1586, MAGEB2, SLC39A14, PIPOX, SLCO6A1, SF3B3, ATP9A, GLYATL2, MTERF1, MELK, ZFHX2, PXDN, GHDC, MARCHF3, GSG1, OR14K1, MEIS2, VCL, LRRC66, PPWD1,
AADACL4, ZFPM2, TTC9, ACSBG1, ARHGAP17, ZFAT, ZDHHC15, AHCY, EXPH5, ZBTB37, ADAM29, NWD1, ATP8B1, TIE1, FAM111A, SPATA31A1, WDR13, KIFC3, BTG4, TM9SF3, PPM1K, SLU7, SGK2, ADGRA3, MTTP,
NAPG, PRRX1, GPR179, BCL9, CLGN, CACNG7, CEP170, KRTAP12-2, TRANK1, ZNF705G, HSPA1L, RHPN2, MYO1A, ASPA, BMS1, GUCY1A1, KLHDC1, SLC2A4, ANO1, ESPN, JUP, PCDHGA5, SKOR1, ATM, TNNT2,
BOD1L1, NELL1, SLC10A2, GRM6, PRDM16, PTPRC, ATP2A2, RAP1GAP, ZSWIM1, GLI3, PALM2AKAP2, NMT2, NUTM2F, FBXO34, TRIM27, GRIN2B, ZNF616, PKN1, GDF6, UBE2H, MAP2K4, TBC1D5, ANAPC7, DUOX1, NIPSNAP2,
UGT2A3, RTTN, DLEC1, ELOVL7, MST1R, SLC26A9, H1-4, ZBTB24, SLCO1B3, NWD2, DNAH1, COL14A1, RNF40, MNAT1, MRPS34, FBXL19, PDE8B, ZNF671, SBNO1, TECTA, ANKAR, LATS1, AGAP1, SLC34A1, FILIP1L,
MYPN, FANCI, CSF1, TAF6, ASCC3, RPS3A, MYD88, LARGE1, PPP2R5D, ST8SIA5, EDC4, ZNF451, GARIN5A, SLC5A9, PMM2, GALR2, GAS2L3, LRCH3, FOXA2, NQO2, EPB41L3, KIAA0408, B4GALNT3, SAP130, ARFGEF3,
ZNG1E, MGRN1, TRERF1, GPN2, SPOPL, OSCP1, CDHR2, APOBEC3G, TRMT112, RFX1, PANK3, ATP2B1, TMEM131L, SERPINB12, ARHGAP33, RAE1, KLHL36, SEMA3B, CEP131, MET, MIB2, SLFN13, TDRD3, PRKDC, GRIK3,
ASB4, CST4, LIF, PSORS1C1, CHRM4, GRIN3A, GRIA2, ZNF572, SACK1F, CLXN, CES5A, TTLL9, CHST2, CFH, ZC2HC1C, PDE7A, DYNC1H1, OR2L1P, ILF3, TBK1, SNRNP200, EPM2AIP1, LRPAP1, VPS4B, TTN,
TUBAL3, JAKMIP3, DCAF15, SOX5, NID2, WIPI2, SIGLEC7, MPHOSPH9, CAMSAP1, TXNRD2, SIX5, PTPRK, LAMB1, ZNF77, USP36, ABCA2, CDH19, CACNA1B, SARDH, OR8D1, MCUB, CEPT1, EPC1, B3GLCT, SNRPA,
CDH23, COPS2, OR5B12, DPYD, HDGFL1, NAAA, ARSA, MAPK15, FGF7, E2F8, RBP2, PAK1, ARMC1, SLC22A17, MRPL45, TMED1, SLC35G2, RPS6KL1, PCDHA5, CDKL1, PCF11, TAOK3, MIOS, LMO7, SEL1L3,
EPOR, PLA2G2E, HTR2B, KIF18B, COX4I2, LILRB3, NEDD4, CCAR1, FOXE1, VWA3B, ARHGAP19, HTRA1, FLT3, PLCD1, FZD9, NPHP3, TMEM132C, MEIS1, BCORL1, OTOP1, VIRMA, KIF21B, PSG6, AMMECR1L, PTPN3,
KANK4, LARP4B, UBASH3B, NRAP, NFATC4, MKI67, ADCYAP1, SNAP47, DHX40, ACAD11, PSIP1, PLEKHH2, ZNF470, USP50, OR5M9, SHC1, JPH3, CASP2, PLK3, NRCAM, FBXL18, GM2A, RMI1, MBOAT7, CHD3,
XRN2, INPPL1, NR4A2, LRCH1, PIP5K1B, CUL9, RECQL, REEP4, LNPK, CCDC40, RPUSD3, SLC13A1, CDCA2, MBD3L2, WBP4, NTRK1, NPBWR1, NDFIP2, MED9, REPS1, ARHGEF4, RIOX2, EDA, ERCC2, DENND2B,
ENTPD4, CD37, GATA3, LAMB2, SLITRK1, PCDHGC3, MAGEB18, RHOJ, CDCA3, ACOT7, PI4KB, TECPR1, CCDC18, FAT4, SCGB3A2, ASTE1, VPS53, PCDHA10, PPIL2, SLC9A3, N4BP2, TRAPPC9, EIF3B, CENPM, DPP10,
DLX1, PLA2G4D, SPP2, PDK2, MAT2B, KRTAP10-5, SETD5, INSYN2A, RALGPS2, CCNB1IP1, SLC15A2, CNOT1, ANKS6, CBFA2T2, PLAC8L1, KIFC1, HADHA, YY1, NLRP11, WDR75, ANP32E, DUOX2, HIVEP2, TULP4, XAB2,
RYR1, GTF2F1, ACSM2A, DACT3, PABPC1, PDXDC1, MXRA5, ERBIN, CBLL2, HIPK2, TOR1AIP1, OR5T1, ESAM, TECPR2, USH2A, MPPED1, TSLIG3C, DCAF12L1, GKN1, USF3, DHX37, IRX6, ZBTB8B, CRYBG1, SANBR,
TRABD, NOL10, NOMO2, AFF1, ANKRD12, TCN2, ICAM4, GRIN2D, HRNR, CPT1C, GJA5, CEP63, NEFL, MTA2, EFR3B, LIPG, DLC1, TNFRSF18, TSC2, ZNF792, WDR53, MCM10, FOXN3, CRMP1, PCDHA3,
CHN1, YTHDF3, CCR8, CSTF1, ANKK1, OR5K1, TMEM240, CPVL, RPS6KA6, HNRNPLL, AMPH, IRX3, CYP2A6, ADD3, EIF4A2, ARMCX1, COL5A2, ODF2L, SLC2A7, GABRR2, EPN3, DNAH5, ABCA7, PCDHB16, BLTP1,
PNPT1, MYH7B, PCDHGA1, RRP1B, PHF14, CROCC, MYO3A, RAB3GAP2, GALNT8, INVS, WWC1, KDM2A, TKT, FOXQ1, EFHC1, CD58, CDK13, COL6A6, PREX1, MAP4, DOCK5, ZNF343, NEURL4, LRRN1, ABCC3,
PGAP1, KIF5C, FLRT1, RAB3IP, RFPL4A, DDX18, TAS2R3, SPATA1, NPAT, ITGA8, ZBTB38, CENPO, UPK1A, MAP2K2, LRRC10, ATAD3B, TTLL8, SMCHD1, ADH7, DYTN, DOK4, SSH2, TENM2, ADAMTS10, TOB2,
FGR, TBC1D10B, FAM13A, HSDL1, WDR76, ADCY9, ZWILCH, ZFHX3, MAPK1IP1L, ITGAM, PRKCD, TEX11, ABCD1, ALYREF, CEP170B, MUC12, ZNF606, DRD4, DEFB116, TPP2, ISX, NUBP2, ITLN2, MASTL, PI4KA,
NCBP1, KRT39, KCNK5, LRRN3, HS3ST3A1, ZNF341, TBC1D4, GAS6, POMGNT1, SERPINA1, ARID4A, BTBD2, DEAF1, PPL, EHHADH, USP22, PIP4P1, SBNO2, SLITRK4, AFG3L2, ALK, PPEF2, TOP1MT, PROS1, CES1,
SLC6A8, ARID1B, HDAC7, WSB1, OTX2, HNRNPU, TAF1, CHGB, ADORA3, DNMBP, WDR49, MRPS23, PEX7, TAF4B, PHACTR3, NAV3, PITPNC1, EOGT, TLR8, JAKMIP2, PEDS1-UBE2V1, PFKL, SYCP2, CWH43, SORL1,
NLRC5, SMARCA2, PMPCA, FAM120A, CADM3, GP5, ARHGAP11A, FOXRED2, PXDNL, ADAMTSL4, PHLPP1, MYO10, ACOX1, WNT2, GPR45, PEX5, LY6G6C, ALG9, PDHB, MZT2B, WIZ, TAS2R9, MFSD8, KIF26A, IFNL1,
CORO1C, DMPK, VPS18, NR6A1, DECR2, WFS1, MLH3, ZNF600, TLR9, ZNF267, ASB15, GRB14, JAG2, GPATCH1, POGLUT2, HELLS, STXBP3, EPPK1, PCDHA13, PAM, CDC42EP1, ZNF540, CRISP2, ENGASE, DDX39B,
KIAA1755, SLC25A29, TRIM29, CASD1, SLC6A7, SPRYD3, PRSS38, RRAD, DSCAM, GLUD1, RBM6, GCC1, SLC14A2, SEMA6C, ARIH1, PCM1, CDK17, ABTB2, PAF1, ZNF526, RSRC2, LAMB3, CAND2, SLIT2, PRX,
CCKBR, RPRD2, KLF13, DCDC2B, SLC16A3, RECQL5, PLA2G4E, EXOG, PYGM, RNF43, SQLE, FANCC, ZNF207, CRYBG2, HSF2, MED24, TTC17, TRIM23, PUS7L, TMEM80, PGBD2, GARIN1B, MYOD1, SLC12A4, NIFK,
ACTBL2, DYNC2H1, CDH5, ACVR1, DOC2A, CELA3B, TBPL1, AIG1, PACS1, FERMT1, GLB1L3, ADIPOQ, ADGRL3, STK3, IFI16, DUSP19, LPAR5, FIGNL1, TIAM1, TEKT3, TAF1L, POU2F3, ADAT1, NOTCH2, SLC33A1,
SRPK2, PRKCQ, HRH3, CHST5, SLC2A12, RSPH3, HLA-C, PAX3, SMG8, COQ8A, KIF20B, TRMT6, ADAM9, TNRC6B, SOX15, H4C7, CYRIA, PTGES3L-AARSD1, FAHD2B, STRN3, COL17A1, THADA, SAMD4B, TGM7, CHST10,
COG7, ST3GAL3, GLIS3, RIF1, SEC16A, WIPF1, CHD9, MMRN1, ZNF365, PGGT1B, SIK3, RUFY1, RB1CC1, RPL22, AP3D1, C1GALT1, ADAMTS20, DNAH2, CD46, SUPT20H, GCNA, KRT85, SGCD, SPG7, NBEAL2,
SAFB, EIF3D, H4C11, PHF6, RBM44, ROR1, INF2, ELP4, TMEM131, GAB2, VAX2, RO60, PLEKHM1, YARS1, LTA4H, ETHE1, SPDL1, LAMA1, FOXD2, H2AC1, SYT4, TDRD10, GLYAT, CTAGE1, MAP3K19,
CES4A, LRSAM1, RBM34, LRP2BP, CEP104, GNPAT, SLC25A26, LRP10, WDR11, RDH16, CIZ1, RIPK3, AXL, SEC14L1, ZC3H7A, ISG20L2, ZNF486, S1PR5, PTPN21, KCTD16, BRAT1, FLOT2, BOK, CYLD, ELP2,
RUFY3, DNAAF5, PCMTD1, MAP1S, ATPAF1, BAIAP3, ITGA7, PKN3, CCM2, NLRC3, RHOBTB1, SND1, PCDH15, ARFGAP1, FRMD4B, OR7A10, RFC3, SP8, NOS1, WDR88, INPP5D, RABEPK, MYH15, LTBP4, RIPK2,
CRBN, SAMD1, RRP12, TENT5A, UBE2V1, SLC20A2, CCDC73, PPP1R18, TMUB1, CCDC15, GORASP1, CDH7, ASB14, CDK10, MINAR1, NCF2, SHC4, WSCD1, TENT4B, CDK20, NFASC, SCAF4, ATP2B2, KCNQ5, VWA5B1,
THAP9, TPCN1, ERN1, BRWD1, OR4C12, TANGO6, CREBBP, POLH, ALDH7A1, UGT2B4, CATSPERT, COL9A2, TLNRD1, ZC3H11A, ZNF107, PCDHA1, MME, VSTM2L, ECSIT, YBX2, ASPHD2, RELCH, DGAT2, HSPA14, RXFP3,
SLC17A2, CLVS2, FANCD2, ALMS1, PCDHGA2, AKAP1, MOV10L1, VPS13B, TRIM55, OR52A1, GCNT7, DSN1, NPC1L1, TIGD2, ZMYM1, ANKRD36, OR2A1, CNTNAP2, LRP4, KIF24, SNX2, PLCE1, SCO1, COMMD5, DDX17,
INSR, CHD1, SOX30, NMRK1, SLC26A7, SHTN1, TMPRSS11A, NBPF9, ENO4, GRB7, EMILIN2, GALNS, TFB1M, LGI1, ENTR1, TAS2R20, KLHL10, TTLL3, RAB40C, ADAMTSL2, SULT1B1, PFAS, GARRE1, SHROOM4, MSN,
PCNX1, ADAMTS15, WNK1, SLC6A2, ASPRV1, MAGEE1, ADGRG6, CTIF, SEC61A1, LYST, JTB, EPHA2, R3HDM1, CCDC175, AKAP7, ZNF652, EPCAM, RUSC2, PRSS53, CELSR3, TIMM17B, MAGEB4, SEC23A, STK11IP, HELQ,
SALL1, UBXN6, PAPPA2, ADGRF3, TP53, IFRD2, KLF9, TRAPPC1, DNAH11, NLRP2, SLC35A5, ACAP2, KCNH5, N4BP3, RNF38, CSNK2A2, PLCB4, PIP4K2C, LEPROT, TOP2B, ST6GALNAC2, SLC27A1, FOCAD, SERPINB13, CD109,
MYH8, BLTP2, KCNB2, PCDHAC1, SLC3A2, MROH2A, ITPR3, FCHO1, TCF7, RPL14, SMC4, PPM1A, IL22RA2, NOP2, BID, FAM193B, ETV6, ANKRD24, CRLS1, ZNF211, CASP10, NFATC1, NHLRC1, ITPKA, PTPRT,
TONSL, HDAC9, SACM1L, TBX15, ZNFX1, POLQ, INTS14, FMR1, ABHD11, ACSL6, GHSR, FASTKD4, SLC36A4, HERC3, FRMPD2B, SHC2, IRF2BPL, HSPA8, JCHAIN, UBR5, NUP160, GIT1, TM9SF4, ANKRD6, ZER1,
TIAM2, SORBS2, ABCA9, DNAH6, OR51E2, FCRLB, PAOX, ADAM32, ZNF138, IFNAR1, PARD3, MYH4, FDXACB1, MYO5A, ZHX2, ZNF79, CRAT, TTF2, GOLGA8F, SAG, TRPA1, CRY2, ZNF558, GPN3, APC2,
ADCK2, CELA3A, SRRM2, RAD54L, JARID2, GRM2, APOBEC3H, PPP4R1L, HUNK, NME5, ASAP1, SLCO3A1, TMEM31, RREB1, KAT6B, GFM1, GALNT17, GMPPA, TRIOBP, CLK2, MYO9B, DPYS, SRA1, SLC18A3, RAB11FIP4,
MGAM, RAG1, MCM3, TUBGCP6, SGSM2, MDN1, DCDC1, AGXT, ST3GAL4, SOAT2, TBCE, EP400, SPTAN1, ABCC8, ASXL3, CADM4, POM121L12, EIF3A, DDX47, BROX, ODF1, STRN, TMEM184A, ANKRD34A, IDE,
STIP1, PLEKHG4B, SLC16A6, ODF2, LPA, ZKSCAN1, PPP1R13B, ACTN2, FAM110C, FLYWCH1, NBPF10, ECE2, GBE1, POLD1, SACS, WDR62, ZNF48, GPR37L1, SLC25A38, AMOTL2, ZNF85, SGK3, ALG3, ATE1, CDH10,
NADK, SUN3, NLE1, CPXM1, SALL2, FHOD1, MYO7A, SLC12A5, FCN3, LAIR2, MTX2, NIN, SVEP1
